supramolecular fiber organization
Homo sapiens, Harmonizome dataset GO Biological Process Annotations 2023

A process that is carried out at the cellular level which results in the assembly, arrangement of constituent parts, or disassembly of fibrils, insoluble fibrous aggregates consisting of polysaccharides and/or proteins. (Gene Ontology, GO_0097435)

Link: http://amigo.geneontology.org/amigo/term/GO_0097435
Set type: biological process
Association: gene-biological process associations from curated gene annotations
Measurement: association by literature curation

Genes (317):
ACTC1, ACTN1, ADAMTS14, ADAMTS2, ADAMTS3, AGFG1, ALDOA, APP, ARHGAP12, ARHGAP25, ARHGEF2, ATP7A, AVIL, B2M, B4GALT7, BACE1, BAX, BCAR1, BFSP1, BFSP2, BID, BIN3, BMP1, CAMP, CAMSAP2,
CAPN3, CARMIL1, CCDC13, CCDC88A, CCDC88B, CCDC88C, CD2AP, CD36, CDC42, CDC42EP2, CDSN, CEP126, CGNL1, CHP1, CIB1, CKAP5, CLIP1, CLIP2, CLIP3, CLRN1, CNN1, CNN2, CNN3, COL11A1, COL11A2,
COL12A1, COL14A1, COL18A1, COL1A1, COL1A2, COL27A1, COL2A1, COL3A1, COL5A1, COL5A2, COL5A3, COLGALT1, COLGALT2, CORO1A, CORO1B, CORO1C, CORO6, CPAP, CRIPT, CRTAP, CST3, CYP1B1, DBN1, DDR2, DES,
DLG1, DNAJB6, DPT, DSP, DYNC1H1, EFEMP2, ELMO1, ELMO2, ELMO3, EMILIN1, EMP2, EPPK1, ERMN, EVL, FAT1, FBLN5, FGF13, FKBP1A, FLII, FSD1, FURIN, FUS, FYN, GFAP, GREM1,
GSN, HCLS1, HDGFL3, HIP1, HIP1R, HNRNPA1, HOOK1, HOOK2, HOOK3, HSP90AB1, INA, INPPL1, KASH5, KATNA1, KATNAL1, KATNAL2, KATNB1, KATNBL1, KHDC3L, KIF14, KIF18A, KIF18B, KIF24, KIF2A, KIF2B,
KIF2C, KLHL24, KLHL41, KRT1, KRT10, KRT12, KRT13, KRT14, KRT15, KRT16, KRT17, KRT19, KRT2, KRT20, KRT23, KRT24, KRT25, KRT26, KRT27, KRT28, KRT3, KRT31, KRT32, KRT33A, KRT33B,
KRT34, KRT35, KRT36, KRT37, KRT38, KRT39, KRT4, KRT40, KRT5, KRT6A, KRT6B, KRT7, KRT71, KRT72, KRT73, KRT74, KRT75, KRT76, KRT77, KRT78, KRT79, KRT80, KRT81, KRT82, KRT83,
KRT84, KRT85, KRT86, KRT9, LMOD1, LMOD2, LMOD3, LOC100653049, LOX, LOXL1, LOXL2, LOXL3, LOXL4, LTBP2, LUM, MAD2L2, MAP10, MAP4, MAP7D3, MAPT, MARCKS, MARCKSL1, MBD1, MDM2, MFAP4,
MNMIP1, MTM1, MYH11, MYH6, MYL9, MYO15A, MYO19, MYO1A, MYO1B, MYO1C, MYO1D, MYO1E, MYO1F, MYO1G, MYO1H, MYO5A, MYO5B, MYO5C, MYO6, MYO7A, MYO7B, MYOZ1, NAT8, NAT8B, NCKAP5,
NCKAP5L, NEFL, NF1, NLRP5, NOSTRIN, OOEP, OPTC, P3H4, PGM5, PIN1, PLA2G1B, PLK3, PLOD3, POF1B, PPP1R9A, PPP1R9B, PRKN, PRSS8, PXDN, RAC1, RAC2, RAC3, RHOA, RHOF, RHOG,
RIPK1, RIPK3, RND1, RUFY3, SAMD14, SCX, SERF1A, SERPINB8, SERPINF2, SERPINH1, SH3BP1, SH3KBP1, SHROOM2, SHROOM3, SHROOM4, SIAH1, SIAH2, SLAIN1, SLAIN2, SNCA, SPTA1, STMN1, STMN2, STMN3, STMN4,
STMND1, TAGLN2, TAGLN3, TARDBP, TBCB, TCHH, TGFB2, TGFBR1, THSD4, TLE6, TLL1, TLL2, TMOD1, TMOD2, TMOD3, TMOD4, TNFAIP6, TNXB, TPM1, TPM2, TPM3, TPM4, TPPP, TPPP2, TPPP3,
TRDN, TRPV4, TUBGCP2, TUBGCP3, TUBGCP4, TUBGCP5, TUBGCP6, UBASH3A, USP9X, VHL, VIM, WDR73, WHAMM, XIRP1, XIRP2, ZBED3, ZNF207
